Curated Gene Ontology annotations of one organism
Evidence codes: EXP inferred from experiment; ISS sequence or structural similarity

L-glutamate oxidase activity (molecular function, GO:0050025)
- lgoX (L-glutamate oxidase precursor): enables, EXP PMID:27999974

extracellular region (cellular component, GO:0005576)
- lgoX: located in, ISS

Organism: Streptomyces diastatochromogenes
